Organism: Homo sapiens
Source: Enrichr library Rummagene signatures
Set type: gene sets mined from supplementary tables of open-access papers
Resource: https://rummagene.com/

Labelled down (21):
ADD3 LPCAT4 NLRC5 ACSL3 RELN RAPGEFL1 FASN FBXO32 AGFG2 ASAP3 SREBF1 MROH2B FADS2 DYRK2 EHBP1 TYK2 EIF4EBP2 NR1D2 USP2 ARVCF CGNL1

Gene set: PMC4748538-12864 2016 2423 MOESM6 ESM.xlsx-Add File 6D Comp Down-Reg gene-Unnamed 1
Study: PMC4748538
